# Brca2 (breast cancer 2, early onset)

Organism: Mus musculus
Source: ChIP-Atlas target genes
Method: ChIP-seq peaks within 1 kb of the transcription start site, averaged over public experiments; at most 1,000 genes are listed

Genes ranked by mean peak score (1000):
Kmt2a, Tmem87b, Ripk2, Snx12, Zfpm1, Sspn, Slc29a4, Chaf1b, Hoxd11, Afg3l2, Dynlt1b, Hddc2, Micu1, Tpst2, Gatad2a, Hpcal1, Acsl1, Trappc2l, Galns, Rab22a, Prex1, Paqr3, Ccdc9, Tle4, Abcb9,
Ankrd50, Mtrf1l, Abhd17a, Fah, Marf1, Rassf4, Myo6, Dop1b, Xpr1, Slc2a13, Klhl36, Vkorc1l1, Ulk1, Tspan14, Dennd4c, Ern1, Tspan17, Mkx, Spsb1, Lrrc3, B4galt5, Vps26a, Plekho2, Gpr155, Ebag9,
Zfp78, Prpsap2, Ctnnbip1, Fzr1, Micall2, Tpmt, Kdm1b, Tnfaip8, Kazn, Plag1, Add3, Gm2a, Esd, Pgpep1, Ppp2r5c, Smurf1, 2310022B05Rik, Pim1, Hspe1, Hspd1, Garnl3, Cdc42se2, Cpt2, Nphp3, Pkd1,
Amz2, Slc22a5, Slc22a21, Ccdc112, Marchf3, Itsn1, Cryzl1, Dusp5, Lamc1, Prodh, Dgke, Myo10, Prdm6, Sh3bp4, Rassf8, Zdhhc20, Wipi1, Tsga10, Nkd1, Zfp523, Vps4a, Tm2d2, Adam9, Sh2b3, Foxf1,
Myo9b, Haus8, Lims1, Mpp7, Fbxo31, Gpatch8, Mnd1, Bpnt2, Avl9, Pitx1, Tle6, Inpp5a, Tuft1, Napepld, Blvrb, Limk1, Map2k4, Abtb1, Tfap2a, Srbd1, Mettl2, Inpp5f, Tmem123, Fbrsl1, Syn2,
Garem1, Irx2, Lrpap1, Spata2l, Cyp46a1, Anapc4, Pax9, Gins2, Slc25a15, Mphosph6, Degs1, Hsd11b2, Lin7b, Mims2, Rad51ap2, Slc8a2, Tbx3, Mesd, Mrpl44, Larp1b, Xylt2, Aco1, Yars1, S100pbp, Rrbp1,
Fzd9, Eomes, Tomm34, Qsox1, Rrm2b, Slc38a10, Urb1, Sqstm1, Rims3, Cyb5r3, Setmar, Ccsap, Lrp2, C9orf72, Slc17a5, Slc41a3, Zbtb37, Cd81, Znrf3, Ucp2, Impa2, Malt1, Zfp7, Scarb1, Sec16a,
Peli3, Lrrfip1, Nfix, Vax2, Prdx3, Adh5, Radil, Ogfod3, Hexd, Eif4ebp2, Eef2kmt, Slc19a2, Asap3, Sdc1, Rbx1, Uba3, Atox1, Psen2, Jund, Iffo2, Prkar1b, Dnaaf5, Pax2, Mfsd8, Fev,
Acadm, Baiap2l1, Aacs, Fbxo48, Clic4, Hspbp1, Entpd2, Dock6, Wdr20, Gxylt1, Dlc1, Map3k6, Agrn, Ifngr1, Psmg1, Mbd2, Susd3, Lhx5, Usp3, Zhx1, Homer3, Pcgf5, Brpf1, Frmd6, Dipk2a,
Rnft1, Tars3, Dazap2, Nt5dc1, Rmi2, Pcbp3, Tbc1d14, Calcoco1, Cep55, Qtman, Crocc, Usp12, Hspa2, Pdk1, Klhl26, Ctnnal1, Gk5, Opn3, Qdpr, Tnip2, Zfp143, Asb1, Mpc2, Fnbp1, Eloa,
Dcaf6, Ell, Ccdc57, Plrg1, Mob3a, Izumo4, Btbd2, Sfi1, Stxbp5l, Man1c1, Prpf40b, Usp33, Slc12a4, Kremen1, Ccdc14, Ntmt1, Klf16, Eif2ak4, Mfap3l, Dmrt3, Cbx8, Usp25, Rhpn2, Mrpl21, Ighmbp2,
Sp4, Kcnk18, Rab39a, Angel1, Drg2, Orai1, Xpc, Lsm3, Rhbdf2, Nkx6-1, Abhd18, Rtkn2, Dnpep, Etnk2, Rc3h1, Hivep2, 5031439G07Rik, Sgpl1, Marchf2, Kpna3, Pknox1, Fbxo21, Pax7, Tmem220, Dars1,
Pex10, Usp20, Ncapg, BC005624, Ak7, Ap1g1, Spa17, Siae, Slc8b1, Saraf, Gpbp1, Acss2, Pofut2, Fam20b, Irf2, Snx2, Ctr9, Rab3d, Raly, Hic2, Serinc5, Arhgef3, Dpyd, Paox, Pycr3,
Pole4, Plxnd1, Sec63, Nfe2l2, Pitx3, Camsap1, Bard1, Gatd1, Sox21, Pygo2, Baiap2, Fam241a, Arhgap29, Zfp319, Usb1, Mtch1, Ascc2, Ppp4r4, Fam221a, Psmd12, Itprid2, Cbx4, Cap1, Klf11, Eepd1,
Mad2l2, Slc44a2, Mtmr10, Usp28, Dock9, Tctn1, Snrpd3, Gucd1, Bzw2, Ankmy2, Adpgk, Bcl10, Meiob, LOC114841036, Kctd5, Fkbp2, Ist1, Ccdc158, Evl, Ddx59, Mrpl38, Cenpu, Atxn7l3, Mfge8, Comp,
Cnpy3, Spidr, Phyhipl, Rell1, Id3, Lrig1, Lipe, Ing2, Coro1b, Rab43, Sp1, Tmem221, Sox1, Smg1, 9430038I01Rik, Strada, Npc2, Isca2, Nt5dc3, Ppp2r3a, Prkcd, Gga2, Vmac, Ndufa11, Chordc1,
Tmem53, Armh1, Nup54, Arhgef17, Smurf2, Cmtm6, Kcnj6, Prkra, Igsf3, Uqcrq, Sgtb, Nln, Oasl1, Hoxc11, Sugct, Mplkip, Ctif, Atp8b3, Plscr3, Pex3, Adat2, Nr1h2, Pak1, Aph1c, Txnrd3,
Pop7, Hid1, Nkx2-1, Slc1a4, Ovca2, Snx22, Polr1d, Lnx2, Zfhx3, Trappc9, Cd82, Litaf, Rmp64, Med23, Mapk8, Arrdc1, Cyth1, Afap1, Trip10, Rab11fip1, Stim1, Irx3, Fzd5, Usp53, Gpr157,
Shb, Lrrc42, Ift25, Cnnm2, Actl6a, Proca1, Ninj1, Dennd4a, Trim62, Rxylt1, Atp7b, Alg11, Ppp1ccb, Ppp1cc, Tbc1d17, Akt1s1, Mphosph10, Mcee, Helb, Spmip4, Bid, Kri1, Ndufv3, Numbl, Gfra2,
Clybl, Nadk, Myadm, Dusp7, Ddah2, Prrc2a, Dstn, Acy1, Serpini1, Pdcd10, Inpp4a, Hs3st6, Rpp40, Rfxank, Nmt2, Mef2bl, Borcs8, Tvp23b, Lonp1, Catsperd, Rassf3, Dus1l, Arhgap28, Vcl, Mrpl39,
Tbc1d8, Hs6st1, Acsf3, Rab40b, Gata6, Zfand1, Pkp2, Glt28d2, Bcl9, Tesk2, Orc4, Mbd5, Sesn1, Cep57l1, Espn, Daam1, Nabp1, Zfand2b, Tmem132c, Cers5, Arrdc2, Cadm4, Ndufs7, Aldh9a1, Pip4k2b,
Arhgap12, Vgll4, Ncapg2, Hibch, Gdpd5, Rpap2, Mgst3, Glmn, Ap3m1, Adk, Zcwpw1, Specc1, Mepce, Sec23a, Cdv3, Zfp639, Xpnpep1, Asmt, Zbtb7b, Usp35, Sdhc, Mpz, Kctd21, Mafk, Ap2a1,
Zbtb35, Tmem256, Taok3, Sertad2, Nlgn2, Pias1, Heatr1, Ginm1, Hspb1, Bach1, Arhgap33, Tmem126b, Nfyb, Mex3c, Gdpgp1, Cib1, Vdr, Smg8, Zfp467, Il17d, Fez2, Bicdl1, Ssbp2, Nme1, Brat1,
Tent4b, Skor1, Pard6g, Zic2, Sh2b2, Mtg1, B4galt1, Rnaset2b, Dynlt1a, Siral2, Wnt6, Or2z9, Hoxc5, Fancc, Chmp5, Bag1, Matcap1, Rfx2, Meis2, Tmem86a, Tle1, Mkrn3, Dffb, Cep104, B4galnt3,
Caprin2, Rab3gap1, Pepd, Acer3, Tagap1, Etfrf1, Dnai7, Alg6, Sppl2a, Stard5, Lratd1, Slain2, Cmtm4, Adss, A930018P22Rik, Prr5, Ogfrl1, Nbeal1, Rpl31, Nsfl1c, Tmem65, Dok4, Camta1, Stx16, Rngtt,
Copg2, Leprot, Foxf2, Fech, Cdc16, Ccne1, Stom, Zfp367, Rab33b, Hlf, Carm1, Mboat2, Large1, Csgalnact2, Svbp, Rras, Qsox2, Fnip2, Fbxo11, Dcaf10, Tmem35b, Tma16, Rad54l2, Insl6, Irx5,
Med16, Cercam, Mxd3, Fbxo44, Fbxo2, Syncrip, Cpm, Setd3, Ccnk, Rab14, Acot7, Zyg11b, Relb, Celf6, Hemk1, Ddt, Ccdc85c, Zfp507, Yif1b, Nek1, Fam177a2, Fam177a, Stk32c, Ptprs, Lrrc36,
Kctd19, Fbxo47, Wiz, Smarca5, Rab3ip, Uspl1, Pias4, Rbfa, Rad23b, Epas1, Polr2g, Tead3, Dux, Dpy19l4, B4galt7, Ptpn14, Lss, Dmap1, Zfp664, Tesmin, Sarm1, Kctd6, Ccdc92, Klhl20, Ttc4,
Ikbip, Esrra, Drap1, Ddb2, Apaf1, AI837181, Reep6, Pcsk4, Tsen15, Kif17, Scyl1, Cfap20, 2310009B15Rik, Rpl29, Mknk1, Dgcr2, Slc4a7, Zfp28, Srd5a1, Smg9, Nsun2, Nr3c2, Mrpl1, Cdh11, Btg1,
Brf1, Otud7b, Tsnaxip1, Ranbp10, Ahsa2, Vps37c, Tmem60, Phtf2, Nub1, Hoxd3, Glce, Prkab2, L3hypdh, Jkamp, Fbxl21, Usp2, Ablim2, Mien1, 5730455P16Rik, Mios, Stx17, Rnaset2a, Pwwp3a, Usp38, Trp53rkb,
Trp53rka, Mrps31, Rgs12, Ldlrap1, Tbx18, Cbfa2t2, Txn1, Slc45a3, Prox1, Celsr1, Hoxc9, Apcdd1, Rbis, Ep400, Ing5, Cstf2t, Prxl2c, Pgbd5, Myh9, Cyb5r1, Shank3, Trip13, Tmub2, Tatdn3, Ppp2r1b,
Nsl1, Brd9, Brd3os, Nrn1, Mmd, B3gnt4, Mcm9, Ccdc82, Tmem242, Eif3j2, Eif3j1, Abca5, Pknox2, Dmc1, Trrap, Sgk1, Zfp385a, Birc6, Smox, Nup107, Ebf2, Als2, Fra10ac1, Dynlt1f, Dynlt1c,
Wdr31, Cenpc1, Map2k1, Zbtb45, Fibp, Ddost, Tmtc2, Sema5b, Lman1, Sox12, Atp9b, Mrpl30, Mitd1, Cdh22, Klc3, Arl4c, Rab4a, Pcgf3, Atg14, Pcyox1, Trio, Spryd7, Nolc1, Ube2j2, Evx2,
Satb2, Kcnk5, Tmem192, Ppp1r21, Chchd2, Zfp13, Smim7, Ndufb3, Hycc2, Uba6, Anxa11, Ano10, Zfp668, Zfp646, Ubr5, Setx, Nudt14, Klhdc4, Grk6, Tmem132b, Senp8, Myo9a, Ociad1, Pten, Ndufaf1,
Kifc2, Cyhr1, Kansl1l, Mapk6, Itpka, Inafm2, Fbxl13, Armc10, Poln, Haus3, Supt7l, Slc4a1ap, Gng7, Abhd11, Sh3bp2, Foxg1, Ebf1, Tbc1d16, Sntg2, Mrps18c, Helq, Ccdc40, Il17ra, Primpol, Plppr2,
Casp3, Slc1a5, Lrrc27, Hoxa11, Zfp516, Vps51, Idh1, Bms1, Tcf7, Slc29a3, Rfx1, Usp45, Upf3a, Papolg, Impdh2, Glg1, Hspg2, Crlf2, Casp9, Mgmt, Melk, Cnot10, Mettl9, Snx25, Rpl37,
Nectin2, Fzd7, Eea1, Atp23, Man2c1, Wdfy2, Gtf3c3, Bin1, Slc2a4, Msx1, Yipf2, Timm29, Tango6, Rwdd3, Pctp, Ikzf5, Ccndbp1, Acadsb, Psmg3, Lrriq3, Fpgt, Cdx2, Syt14, Mapk9, Rrp15,
Fam193a, Dnah9, Usp30, Slc2a1, Gm27021, Emc8, Cox4i1, Styxl1, Sall1, Pdss1, Mdh2, Kcnc3, Golga3, Gins4, Gdf6, Aspscr1, Agps, Cers4, Aar2, Mkrn2, Kazald1, Csnk1g2, Osbpl9, Nup93, Kidins220,
Dennd2c, Zbtb2, Sema6a, Pou3f3, Mertk, Dnm3, Skap2, Pnrc1, Hebp1, Glrx3, Bsdc1, Tbc1d7, Tmem135, Rorc, Map3k14, Fzd4, Camk2n1, Zic1, Nipsnap3b, Med10, Txnl4b, Scaf4, Fam8a1, Dhx38, Cdkn3,
Rgl2, Magi2, Foxe3, Hycc1, Commd2, Opa1, Kiz, Btbd8, Ppip5k2, Gin1, Tbc1d2, Simc1, Llgl2, Prickle4, Myo1d, Msh3, Frs3, Dhfr, Avpi1, Abcf1, Tmem177, Tfap2b, Pbx1, Pax3, Lratd2
